Gene set: increased nk t cell number
Species: Mus musculus (genes given as human orthologs)
Database: Harmonizome dataset MPO Gene-Phenotype Associations
Description: greater number of the distinct lineage of T cells expressing natural killer cell markers and having T cell receptors characterized by the usage of a restricted repertoire of variable region gene segments (Mammalian Phenotype Ontology, MP_0008039)
Link: http://www.informatics.jax.org/searches/Phat.cgi?id=MP:0008039
Set type: phenotype
Association: gene-phenotype associations from phenotyping studies of knockout mice
Measurement: association by various assays depending on phenotype

Genes (15):
- ARID4A (AT-rich interaction domain 4A)
- CCR4 (C-C motif chemokine receptor 4)
- CCR5 (C-C motif chemokine receptor 5)
- FARSA (phenylalanyl-tRNA synthetase subunit alpha)
- IFNG (interferon gamma)
- LRMDA (leucine rich melanocyte differentiation associated)
- NFIL3 (nuclear factor, interleukin 3 regulated)
- RHOH (ras homolog family member H)
- SMS (spermine synthase)
- SOCS1 (suppressor of cytokine signaling 1)
- SPNS2 (SPNS lysolipid transporter 2, sphingosine-1-phosphate)
- STAT1 (signal transducer and activator of transcription 1)
- TBK1 (TANK binding kinase 1)
- TMEM98 (transmembrane protein 98)
- ZP1 (zona pellucida glycoprotein 1)
